Phenotype: chemosensation defective
Species: Caenorhabditis elegans
Database: WormBase phenotype annotations
Description: Animals fail to receive, process or recognize a sensory chemical stimulus in the same manner as control animals.
Identifier: WBPhenotype:0000677
Parent terms: is a chemosensation variant

Genes whose perturbation gives this phenotype (9):
- ckk-1 (Calcium/calmodulin-dependent protein kinase kinase): (allele) WB:WBVar00249469
- dyf-11 (TRAF3-interacting protein 1): (allele) WBPaper00031375
- exoc-7 (Exocyst complex component 7): (allele) WBPaper00040841
- exoc-8 (Exocyst component Exo84 C-terminal domain-containing protein;PH domain-containing protein): (allele) WBPaper00040841
- grk-2 (G protein-coupled receptor kinase 2): (allele) WBPaper00064927
- nlg-1 (Carboxylesterase type B domain-containing protein;Neuroligin-1): (allele) WBPaper00035615
- odr-7 (Nuclear hormone receptor family member odr-7): (allele) WBPaper00050668
- W02B3.8 (ncRNA): (allele) WBPaper00064927
- Y105E8B.17: (allele) WBPaper00040841
